Organism: Homo sapiens
Source: Enrichr library Azimuth 2023
Set type: marker genes of a cell type
Resource: https://azimuth.hubmapconsortium.org/

Genes (9):
- LRIG3 (leucine rich repeats and immunoglobulin like domains 3)
- PLCE1 (phospholipase C epsilon 1)
- RIT2 (Ras like without CAAX 2)
- TMTC2 (transmembrane O-mannosyltransferase targeting cadherins 2)
- LHFPL3 (LHFPL tetraspan subfamily member 3)
- MEPE (matrix extracellular phosphoglycoprotein)
- PVALB (parvalbumin)
- ROBO1 (roundabout guidance receptor 1)
- GPR149 (G protein-coupled receptor 149)

Gene set: Motor Cortex-cluster-PVALB+ LRIG3+ Layer 5 GABAergic Neuron
